Organism: Homo sapiens
Source: Gene2Phenotype (EMBL-EBI) (part 11 of 12)

Genes, continued:
- SOS2: SOS2-related Noonan syndrome (definitive, monoallelic autosomal, undetermined) PMID:25795793
- SOX10: SOX10-related peripheral demyelinating neuropathy, central dysmyelinating leukodystrophy, Waardenburg syndrome, and Hirschsprung disease (definitive, monoallelic autosomal, dominant negative) PMID:10482261; SOX10-related Yemenite deaf-blind hypopigmentation syndrome (definitive, monoallelic autosomal, undetermined); SOX10-related Waardenburg syndrome (definitive, monoallelic autosomal, loss of function) PMID:10077527
- SOX11: SOX11-related neurodevelopmental disorder (definitive, monoallelic autosomal, undetermined) PMID:24886874
- SOX17: SOX17-related vesicoureteral reflux (definitive, monoallelic autosomal, undetermined) PMID:20960469
- SOX2: SOX2-related microphthalmia syndromic (definitive, monoallelic autosomal, loss of function) PMID:12002146
- SOX3: SOX3-related sex reversal (definitive, monoallelic X heterozygous, undetermined) PMID:21183788; SOX3-related intellectual developmental disorder with isolated growth hormone deficiency (definitive, monoallelic X hemizygous, loss of function) PMID:8826446
- SOX4: SOX4-related neurodevelopmental disease associated with mild dysmorphism (strong, monoallelic autosomal, undetermined) PMID:30661772
- SOX5: SOX5-related 12p12.5 intragenic deletions associated with intellectual disability (strong, monoallelic autosomal, loss of function) PMID:22290657
- SOX6: SOX6-related neurodevelopmental syndrome (strong, monoallelic autosomal, loss of function) PMID:32442410
- SOX9: SOX9-related Pierre Robin sequence (definitive, monoallelic autosomal, undetermined) PMID:19234473; SOX9-related campomelic dysplasia (definitive, monoallelic autosomal, loss of function) PMID:10951468
- SP9: SP9-related neurodevelopmental disorder with or without epileptic encephalopathy (moderate, monoallelic autosomal, undetermined) PMID:38288683
- SPAG1: SPAG1-related primary ciliary dyskinesia associated with defective outer and inner dynein arms (definitive, biallelic autosomal, loss of function) PMID:24055112
- SPARC: SPARC-related osteogenesis imperfecta (strong, biallelic autosomal, undetermined) PMID:26027498
- SPAST: SPAST-related developmental disorder (strong, monoallelic autosomal, undetermined); SPAST-related spastic paraplegia (definitive, monoallelic autosomal, loss of function) PMID:10610178
- SPECC1L: SPECC1L-related facial clefting, oblique (disputed, monoallelic autosomal, undetermined) PMID:21703590; SPECC1L-related Teebi hypertelorism syndrome (strong, monoallelic autosomal, undetermined non-loss-of-function) PMID:25412741
- SPEG: SPEG-related centronuclear myopathy with dilated cardiomyopathy (definitive, biallelic autosomal, loss of function) PMID:25087613
- SPEN: SPEN-related developmental disorder (definitive, monoallelic autosomal, loss of function) PMID:33057194
- SPG11: SPG11-related spastic paraplegia (definitive, biallelic autosomal, loss of function) PMID:17322883
- SPOP: SPOP-related neurodevelopmental disorder, gain of function (strong, monoallelic autosomal, gain of function) PMID:32109420; SPOP-related neurodevelopmental disorder, dominant negative (strong, monoallelic autosomal, dominant negative) PMID:32109420
- SPR: SPR-related DOPA-responsive dystonia due to sepiapterin reductase deficiency (definitive, biallelic autosomal, loss of function) PMID:11443547
- SPRED1 (sprouty related EVH1 domain containing 1): SPRED1-related Legius syndrome (definitive, monoallelic autosomal, loss of function) PMID:17704776
- SPRED2: SPRED2-related Noonan syndrome (strong, biallelic autosomal, undetermined) PMID:34626534
- SPRTN: SPRTN-related progeria and hepatocellular carcinoma (limited, biallelic autosomal, undetermined) PMID:25261934
- SPRY1: SPRY1-related craniosynostosis with inner ear and renal anomalies (limited, biallelic autosomal, undetermined) PMID:36543535
- SPTAN1: SPTAN1-related neurodevelopmental disorder with epilepsy and spastic paraplegia (definitive, monoallelic autosomal, dominant negative) PMID:20493457
- SPTBN1: SPTBN1-related developmental disorder (definitive, monoallelic autosomal, loss of function) PMID:33847457
- SPTBN2: SPTBN2-related infantile ataxia with oculomotor and pyramidal signs (strong, monoallelic autosomal, dominant negative) PMID:22843192; SPTBN2-related spinocerebellar ataxia (definitive, biallelic autosomal, loss of function) PMID:23236289
- SPTBN4: SPTBN4-related neurodevelopmental disorder with hypotonia, neuropathy, and deafness (definitive, biallelic autosomal, loss of function) PMID:28540413
- SPTLC2: SPTLC2-related neuropathy, hereditary sensory and autonomic (strong, monoallelic autosomal, undetermined) PMID:20920666
- SPTSSA: SPTSSA-related complex hereditary spastic paraplegia (moderate, monoallelic autosomal, gain of function) PMID:36718090; SPTSSA-related complex hereditary spastic paraplegia (limited, biallelic autosomal, loss of function) PMID:36718090
- SRCAP: SRCAP-related Floating-Harbor syndrome (definitive, monoallelic autosomal, dominant negative) PMID:22265015; SRCAP-related neurodevelopmental disorder (strong, monoallelic autosomal, loss of function) PMID:33909990
- SRD5A3: SRD5A3-related congenital disorder of glycosylation (definitive, biallelic autosomal, loss of function) PMID:18271001
- SREBF2: SREBF2-related complex dermatological, neurological, and skeletal abnormalities (moderate, monoallelic autosomal, dominant negative) PMID:26350204
- SRGAP3: SRGAP3-related intellectual disability (limited, monoallelic autosomal, loss of function) PMID:12195014
- SRP54: SRP54-related syndromic neutropenia with Shwachman-Diamond-like features (strong, monoallelic autosomal, undetermined) PMID:28972538
- SRPX2 (sushi repeat containing protein X-linked 2): SRPX2-related bilateral perisylvian polymicrogyria (limited, monoallelic X hemizygous, undetermined) PMID:16497722
- SRRM2: SRRM2-related developmental disorder (definitive, monoallelic autosomal, loss of function) PMID:33057194
- SRSF1: SRSF1-related developmental disorder (limited, monoallelic autosomal, loss of function)
- SRY: SRY-related 46XY sex reversal (definitive, monoallelic Y hemizygous, loss of function) PMID:10852465
- ST14: ST14-related ichthyosis with hypotrichosis (strong, biallelic autosomal, undetermined) PMID:17273967
- ST3GAL3: ST3GAL3-related intellectual developmental disorder (strong, biallelic autosomal, undetermined) PMID:17120046
- ST3GAL5: ST3GAL5-related Amish infantile epilepsy syndrome (definitive, biallelic autosomal, loss of function) PMID:15502825
- STAC3: STAC3-related congenital myopathy and malignant hyperthermia (definitive, biallelic autosomal, loss of function) PMID:28411587
- STAG1: STAG1-related syndromic intellectual disability (definitive, monoallelic autosomal, loss of function) PMID:28119487
- STAG2: STAG2-related developmental delay with microcephaly and congenital anomalies (definitive, monoallelic X hemizygous, loss of function) PMID:28296084
- STAMBP: STAMBP-related microcephaly-capillary malformation syndrome (definitive, biallelic autosomal, loss of function) PMID:23542699
- STAR (steroidogenic acute regulatory protein): STAR-related cholesterol desmolase-deficient congenital adrenal hyperplasia (definitive, biallelic autosomal, loss of function) PMID:10323391
- STAT2: STAT2-related viral induced severe multiorgan dysfunction related with impaired mitochondrial fission (limited, biallelic autosomal, loss of function) PMID:26122121; STAT2-related gain of function causing increased interferon signalling (limited, biallelic autosomal, undetermined) PMID:31836668
- STAT5B: STAT5B-related growth hormone insensitivity with immunodeficiency (strong, biallelic autosomal, loss of function) PMID:13679528
- STIL: STIL-related primary microcephaly (strong, biallelic autosomal, loss of function) PMID:19215732
- STIM1: STIM1-related tubular-aggregate myopathy (strong, monoallelic autosomal, gain of function) PMID:23332920
- STN1: STN1-related cerebroretinal microangiopathy with calcifications and cysts (strong, biallelic autosomal, loss of function) PMID:27432940
- STRA6: STRA6-related syndromic microphthalmia (definitive, biallelic autosomal, loss of function) PMID:11857549
- STRADA: STRADA-related polyhydramnios, megalencephaly, and symptomatic epilepsy (definitive, biallelic autosomal, loss of function) PMID:17522105
- STS: STS-related ichthyosis (definitive, monoallelic X hemizygous, loss of function) PMID:1539590
- STT3A: STT3A-related congenital disorder of glycosylation (limited, biallelic autosomal, undetermined) PMID:23842455; STT3A-related type I congenital disorder of glycosylation with neuromusculoskeletal disease (strong, monoallelic autosomal, undetermined) PMID:34653363
- STT3B: STT3B-related congenital disorder of glycosylation (limited, biallelic autosomal, loss of function) PMID:23842455
- STX1A: STX1A-related neurodevelopmental disorder with epilepsy (moderate, monoallelic autosomal, undetermined) PMID:36564538; STX1A-related neurodevelopmental disorder without epilepsy (limited, biallelic autosomal, undetermined) PMID:36564538
- STX1B: STX1B-related generalized epilepsy with febrile seizures plus (strong, monoallelic autosomal, loss of function) PMID:25362483
- STXBP1 (syntaxin binding protein 1): STXBP1-related epileptic encephalopathy early infantile (definitive, monoallelic autosomal, loss of function) PMID:18469812
- SUCLG1 (succinate-CoA ligase GDP/ADP-forming subunit alpha): SUCLG1-related fatal infantile lactic acidosis (definitive, biallelic autosomal, loss of function) PMID:17668387
- SUFU: SUFU-related Joubert syndrome with cranio-facial and skeletal defects (strong, biallelic autosomal, undetermined) PMID:28965847; SUFU-related Joubert and congenital ocular motor apraxia (strong, monoallelic autosomal, undetermined) PMID:33024317
- SUMF1 (sulfatase modifying factor 1): SUMF1-related multiple sulfatase deficiency (definitive, biallelic autosomal, loss of function) PMID:12757705
- SUMO1: SUMO1-related cleft lip with or without cleft palate (limited, monoallelic autosomal, loss of function) PMID:16990542
- SUOX: SUOX-related sulfite oxidase deficiency (definitive, biallelic autosomal, loss of function) PMID:12112661
- SUPT16H: SUPT16H-related neurodevelopmental disorder (limited, monoallelic autosomal, undetermined) PMID:31924697
- SURF1 (SURF1 cytochrome c oxidase assembly factor): SURF1-related Leigh syndrome (definitive, biallelic autosomal, loss of function) PMID:10443880
- SUZ12: SUZ12-related Weaver-like overgrowth syndrome (definitive, monoallelic autosomal, loss of function) PMID:28229514
- SYN1: SYN1-related epilepsy with variable learning disabilities and behaviour disorders (strong, monoallelic X hemizygous, loss of function) PMID:14985377
- SYNCRIP: SYNCRIP-related developmental disorder (limited, monoallelic autosomal, loss of function)
- SYNE1: SYNE1-related spinocerebellar ataxia (strong, biallelic autosomal, loss of function) PMID:27782104
- SYNGAP1: SYNGAP1-related intellectual developmental disorder (definitive, monoallelic autosomal, loss of function) PMID:19196676
- SYP (synaptophysin): SYP-related intellectual developmental disorder, X-linked (definitive, monoallelic X hemizygous, loss of function) PMID:19377476
- SYT1: SYT1-related intellectual disability (strong, monoallelic autosomal, undetermined) PMID:25705886
- SYT2: SYT2-related congenital onset presynaptic myasthenic syndrome (definitive, biallelic autosomal, loss of function) PMID:32250532
- SZT2: SZT2-related infantile encephalopathy with epilepsy and dysmorphic corpus callosum (strong, biallelic autosomal, loss of function) PMID:23932106
- TAB2: TAB2-related nonsyndromic congenital heart disease (definitive, monoallelic autosomal, undetermined) PMID:20493459
- TAC3: TAC3-related hypogonadotropic hypogonadism (strong, biallelic autosomal, undetermined) PMID:19079066
- TACO1: TACO1-related Leigh syndrome due to mitochondrial complex IV deficiency (strong, biallelic autosomal, loss of function) PMID:19503089
- TACR3: TACR3-related hypogonadotropic hypogonadism (strong, biallelic autosomal, undetermined) PMID:19079066
- TAF1: TAF1-related dysmorphic features, intellectual disability, and neurological manifestations (definitive, monoallelic X hemizygous, loss of function) PMID:26637982
- TAF13: TAF13-related intellectual disability and microcephaly (strong, biallelic autosomal, undetermined) PMID:28257693
- TAF1C: TAF1C-related neurodevelopmental disorder (limited, biallelic autosomal, undetermined) PMID:32779182
- TAF2: TAF2-related intellectual developmental disorder (limited, biallelic autosomal, undetermined) PMID:21937992
- TAF4: TAF4-related neurodevelopmental disorder (limited, monoallelic autosomal, undetermined) PMID:35904126
- TAF8: TAF8-related neurodevelopmental disorder (moderate, biallelic autosomal, undetermined) PMID:35759269
- TAFAZZIN: TAFAZZIN-related Barth syndrome (definitive, monoallelic X hemizygous, loss of function) PMID:28289596
- TANC2: TANC2-related neurodevelopmental and psychiatric disorders (limited, monoallelic autosomal, loss of function) PMID:31616000
- TANGO2: TANGO2-related infancy-onset recurrent metabolic crises with encephalocardiomyopathy (definitive, biallelic autosomal, loss of function) PMID:26805781
- TAOK1: TAOK1-related intellectual disability (definitive, monoallelic autosomal, loss of function) PMID:31230721
- TAPT1: TAPT1-related complex lethal osteochondrodysplasia (strong, biallelic autosomal, loss of function) PMID:26365339
- TARS1: TARS1-related non-photosensitive trichothiodystrophy (moderate, biallelic autosomal, loss of function) PMID:31374204
- TARS2: TARS2-related combined oxidative phosphorylation deficiency (definitive, biallelic autosomal, loss of function) PMID:24827421
- TASP1: TASP1-related neurodevelopmental disorder (strong, biallelic autosomal, loss of function) PMID:31209944
- TAT: TAT-related tyrosinemia (definitive, biallelic autosomal, loss of function) PMID:1357662
- TBC1D20: TBC1D20-related Warburg micro syndrome (definitive, biallelic autosomal, loss of function) PMID:24239381
- TBC1D23 (TBC1 domain family member 23): TBC1D23-related non-degenerative pontocerebellar hypoplasia (definitive, biallelic autosomal, loss of function) PMID:28823706
- TBC1D24: TBC1D24-related myoclonic epilepsy, infantile, familial (definitive, biallelic autosomal, undetermined) PMID:10741954; TBC1D24-related DOORS syndrome (definitive, biallelic autosomal, loss of function) PMID:24291220
- TBC1D2B: TBC1D2B-related neurodevelopmental disorder (strong, biallelic autosomal, loss of function) PMID:32623794
- TBC1D32 (TBC1 domain family member 32): TBC1D32-related ciliopathy (moderate, biallelic autosomal, loss of function) PMID:24285566
- TBCD: TBCD-related early-onset neurodegenerative encephalopathy (definitive, biallelic autosomal, loss of function) PMID:27666370
- TBCE (tubulin folding cofactor E): TBCE-related hypoparathyroidism-retardation-dysmorphism syndrome (definitive, biallelic autosomal, loss of function) PMID:12389028; TBCE-related early-onset progressive encephalopathy with distal spinal muscular atrophy (strong, biallelic autosomal, undetermined) PMID:27666369
- TBCK: TBCK-related severe infantile syndromic encephalopathy (definitive, biallelic autosomal, loss of function) PMID:27040691
- TBL1XR1: TBL1XR1-related intellectual disability with autism spectrum disorder (definitive, monoallelic autosomal, loss of function) PMID:23160955; TBL1XR1-related Pierpont syndrome (definitive, monoallelic autosomal, gain of function) PMID:26769062
- TBR1: TBR1-related autism (definitive, monoallelic autosomal, loss of function) PMID:23160955
- TBX1: TBX1-related 22q11.2 deletion syndrome (definitive, monoallelic autosomal, loss of function) PMID:14585638
- TBX15: TBX15-related craniofacial dysmorphism, hypoplasia of scapula and pelvis, and short stature (Cousin syndrome) (definitive, biallelic autosomal, loss of function) PMID:19068278
- TBX18: TBX18-related congenital anomalies of kidney and urinary tract (strong, monoallelic autosomal, loss of function) PMID:26235987
- TBX20: TBX20-related atrial septal defect (definitive, monoallelic autosomal, loss of function) PMID:17668378
- TBX22: TBX22-related cleft palate (definitive, monoallelic X hemizygous, loss of function) PMID:11559848
- TBX3: TBX3-related Ulnar-mammary syndrome (definitive, monoallelic autosomal, loss of function) PMID:12116211
- TBX4: TBX4-related ischiocoxopodopatellar syndrome with or without pulmonary arterial hypertension (definitive, monoallelic autosomal, loss of function) PMID:11303519; TBX4-related posterior amelia with pelvic and pulmonary hypoplasia (limited, biallelic autosomal, loss of function) PMID:31761294
- TBX5: TBX5-related Holt-Oram syndrome (definitive, monoallelic autosomal, loss of function) PMID:20301290
- TBXAS1: TBXAS1-related ghosal hematodiaphyseal syndrome (definitive, biallelic autosomal, undetermined) PMID:18264100
- TCEAL1: TCEAL1-related neurodevelopmental disorder (moderate, monoallelic X hemizygous, undetermined) PMID:36368327
- TCF12: TCF12-related neurodevelopmental disorder with coronal craniosynostosis (definitive, monoallelic autosomal, loss of function) PMID:23354436
- TCF20: TCF20-related developmental delay with variable intellectual impairment and behavioural abnormalities (definitive, monoallelic autosomal, loss of function) PMID:25228304
- TCF4: TCF4-related Pitt-Hopkins syndrome (definitive, monoallelic autosomal, loss of function) PMID:17436254
- TCF7L2: TCF7L2-related developmental disorder (definitive, monoallelic autosomal, loss of function) PMID:33057194
- TCN2: TCN2-related transcobalamin II deficiency (definitive, biallelic autosomal, loss of function) PMID:7849710
- TCOF1 (treacle ribosome biogenesis factor 1): TCOF1-related Treacher Collins syndrome (definitive, monoallelic autosomal, loss of function) PMID:11013442
- TCP1: TCP1-related neurodevelopmental disorder with polymicrogyria (moderate, monoallelic autosomal, loss of function) PMID:39480921
- TCTN1: TCTN1-related Joubert syndrome and related disorders (strong, biallelic autosomal, loss of function) PMID:21725307
- TCTN2: TCTN2-related Joubert syndrome and related disorders (strong, biallelic autosomal, loss of function) PMID:21565611
- TCTN3: TCTN3-related Mohr-Majewski syndrome (definitive, biallelic autosomal, loss of function) PMID:22883145
- TDP2: TDP2-related spinocerebellar ataxia with seizures and developmental delay (moderate, biallelic autosomal, loss of function) PMID:24658003
- TDRD7: TDRD7-related cataract with or without azoospermia (moderate, biallelic autosomal, loss of function) PMID:21436445
- TECPR2 (tectonin beta-propeller repeat containing 2): TECPR2-related hereditary spastic paraparesis (strong, biallelic autosomal, loss of function) PMID:23176824
- TEDC1: TEDC1-related neurodevelopmental disorder with growth impairment, microcephaly, and endocrine abnormalities. (moderate, biallelic autosomal, loss of function) PMID:30842647
- TEK: TEK-related venous malformations, multiple cutaneous and mucosal (definitive, monoallelic autosomal, gain of function) PMID:10369874
- TELO2: TELO2-related syndromic intellectual disability disorder (strong, biallelic autosomal, undetermined) PMID:27132593
- TERC: TERC-related dyskeratosis congenita (definitive, monoallelic autosomal, loss of function) PMID:12090986
- TERT: TERT-related dyskeratosis congenita (biallelic) (strong, biallelic autosomal, undetermined) PMID:16247010; TERT-related dyskeratosis congenita (monoallelic) (strong, monoallelic autosomal, loss of function) PMID:16247010
- TET3: TET3-related DNA demethylation disorder (strong, biallelic autosomal, loss of function) PMID:31928709; TET3-related DNA demethylation disorder (strong, monoallelic autosomal, loss of function) PMID:31928709
- TFAP2A: TFAP2A-related branchiooculofacial syndrome (definitive, monoallelic autosomal, undetermined) PMID:31490282
- TFAP2B (transcription factor AP-2 beta): TFAP2B-related Char syndrome (definitive, monoallelic autosomal, undetermined) PMID:10802654
- TFE3 (transcription factor binding to IGHM enhancer 3): TFE3-related intellectual disability with pigmentary mosaicism and coarse features (definitive, monoallelic X heterozygous, undetermined) PMID:1672758
- TFRC: TFRC-related combined immunodeficiency (limited, biallelic autosomal, undetermined) PMID:26642240
- TGDS: TGDS-related Catel-Manzke syndrome (definitive, biallelic autosomal, loss of function) PMID:25480037
- TGFB1: TGFB1-related Camurati-Engelmann disease (definitive, monoallelic autosomal, undetermined) PMID:10973241
- TGFB2: TGFB2-related Loeys-Dietz syndrome (definitive, monoallelic autosomal, loss of function) PMID:22772368
- TGFB3: TGFB3-related Loeys-Dietz syndrome (definitive, monoallelic autosomal, loss of function) PMID:24798638
- TGFBR1: TGFBR1-related Loeys-Dietz syndrome (definitive, monoallelic autosomal, gain of function) PMID:15731757
- TGFBR2: TGFBR2-related Loeys-Dietz syndrome (definitive, monoallelic autosomal, loss of function) PMID:15235604
- TGIF1 (TGFB induced factor homeobox 1): TGIF1-related holoprosencephaly (definitive, monoallelic autosomal, loss of function) PMID:10835638
- TH (tyrosine hydroxylase): TH-related DOPA-responsive dystonia (definitive, biallelic autosomal, loss of function) PMID:10585338
- THAP1: THAP1-related dystonia, torsion (strong, monoallelic autosomal, loss of function) PMID:30237473
- THG1L: THG1L-related cerebellar ataxia (limited, biallelic autosomal, undetermined) PMID:27307223
- THOC2: THOC2-related intellectual developmental disorder (strong, monoallelic X hemizygous, undetermined) PMID:26166480
- THOC6: THOC6-related Beaulieu-Boycott-Innes syndrome (definitive, biallelic autosomal, loss of function) PMID:23621916
- THRA: THRA-related hypothyroidism, congenital, nongoitrous (definitive, monoallelic autosomal, loss of function) PMID:22168587
- THUMPD1: THUMPD1-related neurodevelopment disorder (moderate, biallelic autosomal, undetermined) PMID:35196516
- TIMM22: TIMM22-related combined oxidative phosphorylation deficiency (limited, biallelic autosomal, undetermined) PMID:30452684
- TIMM8A: TIMM8A-related Mohr-Tranebjaerg syndrome (strong, monoallelic X hemizygous, loss of function) PMID:31903733
- TINF2: TINF2-related exudative retinopathy with bone marrow failure (definitive, monoallelic autosomal, loss of function) PMID:18252230
- TK2: TK2-related mitochondrial DNA depletion syndrome, myopathic form (definitive, biallelic autosomal, undetermined) PMID:11687801
- TKFC: TKFC-related cataracts and multisystem disease (limited, biallelic autosomal, loss of function) PMID:32004446
- TKT: TKT-related short stature, developmental delay, and congenital heart defects (strong, biallelic autosomal, loss of function) PMID:27259054
- TLK2 (tousled like kinase 2): TLK2-related intellectual developmental disorder (definitive, monoallelic autosomal, loss of function) PMID:27479843
- TLL1: TLL1-related atrial septal defect (limited, monoallelic autosomal, undetermined) PMID:18830233
- TM2D3 (TM2 domain containing 3): TM2D3-related neurodevelopmental disorder with microcephaly and congenital malformations (moderate, biallelic autosomal, loss of function) PMID:40449487
- TM4SF20: TM4SF20-related specific language impairment (limited, monoallelic autosomal, loss of function) PMID:23810381
- TMCO1: TMCO1-related craniofacial dysmorphism, skeletal anomalies, and intellectual developmental disorder syndrome (definitive, biallelic autosomal, loss of function) PMID:20018682
- TMEM106B: TMEM106B related hypomyelinating leukodystrophy (strong, monoallelic autosomal, undetermined) PMID:29186371
- TMEM114: TMEM114-related congenital and juvenile cataract (limited, monoallelic autosomal, loss of function) PMID:17492639
- TMEM126B: TMEM126B-related muscle weakness and isolated complex I deficiency (definitive, biallelic autosomal, loss of function) PMID:27374773
- TMEM135: TMEM135-related intellectual developmental disorder (limited, biallelic autosomal, undetermined) PMID:21937992
- TMEM147 (transmembrane protein 147): TMEM147-related developmental disorder (strong, biallelic autosomal, undetermined) PMID:36044892
- TMEM163: TMEM163-related hypomyelinating leukodystrophy (moderate, monoallelic autosomal, undetermined) PMID:35455965
- TMEM165: TMEM165-related congenital disorder of glycosylation (definitive, biallelic autosomal, loss of function) PMID:22683087
- TMEM184B: TMEM184B-related neurodevelopmental disorder (limited, monoallelic autosomal, loss of function) PMID:40885185
- TMEM216: TMEM216-related Joubert syndrome (strong, biallelic autosomal, undetermined) PMID:20036350
- TMEM218: TMEM218-related ciliopathy (strong, biallelic autosomal, undetermined) PMID:33791682
- TMEM222: TMEM222-related neurodevelopmental disorder with motor and speech delay and behavioural abnormalities (strong, biallelic autosomal, loss of function) PMID:33824500
- TMEM237: TMEM237-related Joubert syndrome (definitive, biallelic autosomal, loss of function) PMID:14760273
- TMEM240: TMEM240-related spinocerebellar ataxia and intellectual disability (definitive, monoallelic autosomal, loss of function) PMID:25070513
- TMEM260: TMEM260-related neurodevelopmental, cardiac, and renal syndrome (strong, biallelic autosomal, loss of function) PMID:28318500
- TMEM63A: TMEM63A-related transient hypomyelination during infancy (strong, monoallelic autosomal, undetermined) PMID:31587869
- TMEM63B: TMEM63B-related developmental and epileptic encephalopathy with anemia (moderate, monoallelic autosomal, gain of function) PMID:37421948
- TMEM63C (transmembrane protein 63C): TMEM63C-related hereditary spastic paraplegia (moderate, biallelic autosomal, undetermined) PMID:35718349
- TMEM67 (transmembrane protein 67): TMEM67-related COACH syndrome (definitive, biallelic autosomal, loss of function) PMID:16415887; TMEM67-related nephronophthisis (definitive, biallelic autosomal, undetermined) PMID:19508969
- TMEM70: TMEM70-related mitochondrial complex V (ATP synthase) deficiency, nuclear (definitive, biallelic autosomal, loss of function) PMID:18953340
- TMEM94: TMEM94-related neurodevelopmental delay, congenital heart defects, and distinct facial dysmorphism (strong, biallelic autosomal, loss of function) PMID:30526868
- TMPRSS6 (transmembrane serine protease 6): TMPRSS6-related iron-refractory iron deficiency anemia (definitive, biallelic autosomal, loss of function) PMID:18408718
- TMTC3: TMTC3-related cobblestone lissencephaly (strong, biallelic autosomal, loss of function) PMID:27773428
- TMX2: TMX2-related primary microcephaly, cortical malformation, and epileptic encephalopathy (strong, biallelic autosomal, loss of function) PMID:31735293
- TNFRSF13B: TNFRSF13B-related immunodeficiency, common variable (strong, biallelic autosomal, loss of function) PMID:16007086
- TNNT3 (troponin T3, fast skeletal type): TNNT3-related congenital myopathy (strong, biallelic autosomal, loss of function) PMID:29266598
- TNPO2: TNPO2-related intellectual disability (limited, monoallelic autosomal, undetermined) PMID:34314705
- TNRC6B: TNRC6B-related neurodevelopmental disorder (strong, monoallelic autosomal, loss of function) PMID:32152250
- TOE1: TOE1-related pontocerebellar hypoplasia (strong, biallelic autosomal, loss of function) PMID:28092684
- TOGARAM1: TOGARAM1-related ciliopathy (definitive, biallelic autosomal, loss of function) PMID:32453716
- TONSL: TONSL-related sponastrime dysplasia (strong, biallelic autosomal, loss of function) PMID:30773277
- TOP3A (DNA topoisomerase III alpha): TOP3A-related Bloom syndrome like disorder (definitive, biallelic autosomal, loss of function) PMID:30193137
- TOR1A: TOR1A-related arthrogryposis multiplex congenita (definitive, biallelic autosomal, loss of function) PMID:28516161
- TP53RK: TP53RK-related Galloway-Mowat syndrome (strong, biallelic autosomal, loss of function) PMID:28805828
- TP63: TP63-related ectrodactyly, ectodermal dysplasia, and cleft lip/palate syndrome (definitive, monoallelic autosomal, loss of function) PMID:10535733; TP63-related limb-mammary syndrome (definitive, monoallelic autosomal, undetermined) PMID:11462173
- TP73: TP73-related ciliary dyskinesia and lissencephaly (strong, biallelic autosomal, loss of function) PMID:34077761
- TPM2 (tropomyosin 2): TPM2-related arthrogryposis, distal (strong, monoallelic autosomal, undetermined) PMID:12592607
- TPM3: TPM3-related congenital myopathy (definitive, monoallelic autosomal, undetermined) PMID:24692096
- TPP1: TPP1-related neuronal ceroid lipofuscinosis (definitive, biallelic autosomal, loss of function) PMID:10330339
- TPP2: TPP2-related immune deficiency, autoimmune disease and intellectual disability (definitive, biallelic autosomal, loss of function) PMID:25414442
- TPRKB: TPRKB-related Galloway-Mowat syndrome (limited, biallelic autosomal, undetermined) PMID:28805828
- TRA2B (transformer 2 beta homolog): TRA2B-related neurodevelopmental syndrome (moderate, monoallelic autosomal, undetermined) PMID:36549593
- TRAF7: TRAF7-related developmental delay congenital anomalies and dysmorphic features (strong, monoallelic autosomal, undetermined) PMID:29961569
- TRAIP: TRAIP-related primordial dwarfism (strong, biallelic autosomal, loss of function) PMID:26595769
- TRAPPC10: TRAPPC10-related intellectual disability (limited, biallelic autosomal, undetermined) PMID:30167849
- TRAPPC11: TRAPPC11-related muscular dystrophy, limb-girdle (definitive, biallelic autosomal, loss of function) PMID:23830518
- TRAPPC12: TRAPPC12-related progressive childhood encephalopathy and Golgi dysfunction (strong, biallelic autosomal, loss of function) PMID:28777934
- TRAPPC2: TRAPPC2-related spondyloepiphyseal dysplasia tarda (definitive, monoallelic X hemizygous, loss of function) PMID:10431248
- TRAPPC2L: TRAPPC2L-related encephalopathy, progressive, early-onset, with episodic rhabdomyolysis (limited, biallelic autosomal, undetermined) PMID:30120216
- TRAPPC4: TRAPPC4-related neurodevelopmental disorder with epilepsy, spasticity, and brain atrophy (definitive, biallelic autosomal, loss of function) PMID:31794024
- TRAPPC6B: TRAPPC6B-related neurodevelopmental disorder with microcephaly, epilepsy, and brain atrophy (strong, biallelic autosomal, loss of function) PMID:28626029
- TRAPPC9: TRAPPC9-related intellectual developmental disorder (definitive, biallelic autosomal, loss of function) PMID:17120046
- TREX1 (three prime repair exonuclease 1): TREX1-related Aicardi-Goutieres syndrome (definitive, biallelic autosomal, loss of function) PMID:16845398
- TRIM32: TRIM32-related Bardet-Biedl syndrome (limited, biallelic autosomal, undetermined) PMID:16606853; TRIM32-related limb-girdle muscular dystrophy (definitive, biallelic autosomal, loss of function) PMID:11822024

Panel: G2P DD panel
